breast angiosarcoma
Rattus norvegicus, Alliance of Genome Resources disease annotations

An angiosarcoma and sarcoma of breast and vascular neoplasm of breast that is located in the cells that line the blood vessels within the breast or underarm area.

Identifier: DOID:4511
Synonyms: angiosarcoma of the breast; hemangiosarcoma of the breast
Parent terms: is a angiosarcoma; is a breast sarcoma
Evidence codes: IEA electronic annotation

Associated genes (3):
- Ptprb (protein tyrosine phosphatase, receptor type, B): implicated via orthology, IEA based on PTPRB (Hsa)
- Kdr (kinase insert domain receptor): implicated via orthology, IEA based on KDR (Hsa)
- Pik3ca (phosphatidylinositol-4,5-bisphosphate 3-kinase, catalytic subunit alpha): implicated via orthology, IEA based on PIK3CA (Hsa)
